mesenchymal cell differentiation
Macaca mulatta, Gene Ontology annotations

The process in which a relatively unspecialized cell acquires specialized features of a mesenchymal cell. A mesenchymal cell is a loosely associated cell that is part of the connective tissue in an organism. Mesenchymal cells give rise to more mature connective tissue cell types.

Identifier: GO:0048762
Parent terms: is a cell differentiation; part of mesenchyme development
Child terms with annotated genes: epithelial to mesenchymal transition (51); mesenchymal cell fate commitment (1); mesenchymal cell development (6); neural crest cell differentiation (35); mesenchymal cell differentiation involved in kidney development (4); cardiac endothelial to mesenchymal transition (1); mesenchymal cell differentiation involved in bone development (1)
Aspect: biological process
Evidence codes: IEA electronic annotation; ISS sequence or structural similarity

Genes annotated directly (2):
- HMGA2 (high mobility group AT-hook 2): involved in, ISS
- TGFBR1 (transforming growth factor beta receptor 1): involved in, ISS

Genes annotated directly: involved in, IEA (5):
BMP2, BMP7, SNAI1, SNAI2, ZFP64

Further genes annotated to more specific terms (79):
- HEYL (hes related family bHLH transcription factor with YRPW motif like)
- CHRD (chordin)
- FOXC1 (forkhead box C1)
- SOX8 (SRY-box transcription factor 8)
- SOX10 (SRY-box transcription factor 10)
- RADIL (Rap associating with DIL domain)
- TGFBR3 (transforming growth factor beta receptor 3)
- SIX1 (SIX homeobox 1)
- FOLR1 (folate receptor alpha)
- ROCK1 (Rho associated coiled-coil containing protein kinase 1)
- GSC (goosecoid homeobox)
- TCOF1 (treacle ribosome biogenesis factor 1)
- SLC39A6 (solute carrier family 39 member 6)
- NOLC1 (nucleolar and coiled-body phosphoprotein 1)
- LOXL3 (lysyl oxidase like 3)
- EDNRA (endothelin receptor type A)
- TBX20 (T-box transcription factor 20)
- LRP6 (LDL receptor related protein 6)
- TGFB2 (transforming growth factor beta 2)
- SMAD4 (SMAD family member 4)
- FN1 (fibronectin 1)
- HTR2B (5-hydroxytryptamine receptor 2B)
- KLHL12 (kelch like family member 12)
- TBX3 (T-box transcription factor 3)
- EDN1 (endothelin 1)
- ABI3BP (ABI family member 3 binding protein)
- OTUD5 (OTU deubiquitinase 5)
- EFNA1 (ephrin A1)
- KBTBD8 (kelch repeat and BTB domain containing 8)
- TGFB1 (transforming growth factor beta 1)
- SIX2 (SIX homeobox 2)
- RBPJ (recombination signal binding protein for immunoglobulin kappa J region)
- RANBP3L (RAN binding protein 3 like)
- ENG (endoglin)
- HIF1A (hypoxia inducible factor 1 subunit alpha)
- GSK3B (glycogen synthase kinase 3 beta)
- TASOR (transcription activation suppressor)
- HEY2 (hes related family bHLH transcription factor with YRPW motif 2)
- NOTCH1 (notch receptor 1)
- DDX5 (DEAD-box helicase 5)
- HAS2 (hyaluronan synthase 2)
- DDX17 (DEAD-box helicase 17)
- PHACTR4 (phosphatase and actin regulator 4)
- NOG (noggin)
- FGFR1 (fibroblast growth factor receptor 1)
- SEMA3A (semaphorin 3A)
- CORO1C (coronin 1C)
- SEMA3C (semaphorin 3C)
- SEMA3F (semaphorin 3F)
- FRZB (frizzled related protein)
- JAG1 (jagged canonical Notch ligand 1)
- TGFBR2 (transforming growth factor beta receptor 2)
- WNT4 (Wnt family member 4)
- PHOX2B (paired like homeobox 2B)
- NRP2 (neuropilin 2)
- ERBB4 (erb-b2 receptor tyrosine kinase 4)
- GFAP (glial fibrillary acidic protein)
- CUL7 (cullin 7)
- SEMA3D (semaphorin 3D)
- DLG5 (discs large MAGUK scaffold protein 5)
- TCF21 (transcription factor 21)
- CDC42 (cell division cycle 42)
- TGFBR3L (transforming growth factor beta receptor 3 like)
- PITX2 (paired like homeodomain 2)
- WNT5A (Wnt family member 5A)
- EPB41L5 (erythrocyte membrane protein band 4.1 like 5)
- AKNA (AT-hook transcription factor)
- CDH2 (cadherin 2)
- SOX9 (SRY-box transcription factor 9)
- MSX1 (msh homeobox 1)
- TRIM28 (tripartite motif containing 28)
- SP6 (Sp6 transcription factor)
- HAND2 (heart and neural crest derivatives expressed 2)
- NRP1 (neuropilin 1)
- OSR1 (odd-skipped related transcription factor 1)
- STAT1 (signal transducer and activator of transcription 1)
- SLC39A10 (solute carrier family 39 member 10)
- LOXL2 (lysyl oxidase like 2)
- NOTCH4 (notch receptor 4)
